Pericyte cell - Lymph Node
Homo sapiens, Enrichr library HuBMAP ASCTplusB augmented 2022

Set type: marker genes of a cell type
Resource: https://hubmapconsortium.github.io/ccf-asct-reporter/

Genes (102):
- RAMP2 (receptor activity modifying protein 2)
- ITGA7 (integrin subunit alpha 7)
- CCN4 (cellular communication network factor 4)
- FMOD (fibromodulin)
- C1QA (complement C1q A chain)
- SMOC2 (SPARC related modular calcium binding 2)
- BMP2 (bone morphogenetic protein 2)
- DAB2IP (DAB2 interacting protein)
- ID4 (inhibitor of DNA binding 4)
- CXCL12 (C-X-C motif chemokine ligand 12)
- SOX17 (SRY-box transcription factor 17)
- RASL12 (RAS like family 12)
- ADAMTS5 (ADAM metallopeptidase with thrombospondin type 1 motif 5)
- CYYR1 (cysteine and tyrosine rich 1)
- GJA4 (gap junction protein alpha 4)
- KCNJ8 (potassium inwardly rectifying channel subfamily J member 8)
- RUNX1T1 (RUNX1 partner transcriptional co-repressor 1)
- HGF (hepatocyte growth factor)
- TAGLN (transgelin)
- IGF2 (insulin like growth factor 2)
- CCN2 (cellular communication network factor 2)
- FIBIN (fin bud initiation factor homolog)
- FZD8 (frizzled class receptor 8)
- GNG11 (G protein subunit gamma 11)
- NES (nestin)
- APLNR (apelin receptor)
- COL1A2 (collagen type I alpha 2 chain)
- FZD4 (frizzled class receptor 4)
- COL3A1 (collagen type III alpha 1 chain)
- LDB2 (LIM domain binding 2)
- COL1A1 (collagen type I alpha 1 chain)
- IL34 (interleukin 34)
- NGFR (nerve growth factor receptor)
- CLDN5 (claudin 5)
- ADRA2C (adrenoceptor alpha 2C)
- ALDH1A1 (aldehyde dehydrogenase 1 family member A1)
- SPRY4 (sprouty RTK signaling antagonist 4)
- PRKG1 (protein kinase cGMP-dependent 1)
- TIMP3 (TIMP metallopeptidase inhibitor 3)
- CLEC14A (C-type lectin domain containing 14A)
- COL4A2 (collagen type IV alpha 2 chain)
- LUM (lumican)
- IL33 (interleukin 33)
- CDH5 (cadherin 5)
- DLL4 (delta like canonical Notch ligand 4)
- CCN3 (cellular communication network factor 3)
- MMP2 (matrix metallopeptidase 2)
- STAB1 (stabilin 1)
- SFRP4 (secreted frizzled related protein 4)
- C1S (complement C1s)
- SPARC (secreted protein acidic and cysteine rich)
- HSPB8 (heat shock protein family B (small) member 8)
- EDNRA (endothelin receptor type A)
- NNMT (nicotinamide N-methyltransferase)
- LMOD1 (leiomodin 1)
- BCL6B (BCL6B transcription repressor)
- VEGFC (vascular endothelial growth factor C)
- C1QTNF5 (C1q and TNF related 5)
- COL5A2 (collagen type V alpha 2 chain)
- F10 (coagulation factor X)
- RAMP3 (receptor activity modifying protein 3)
- MMP14 (matrix metallopeptidase 14)
- GPIHBP1 (glycosylphosphatidylinositol anchored high density lipoprotein binding protein 1)
- SOX18 (SRY-box transcription factor 18)
- EDNRB (endothelin receptor type B)
- SHC2 (SHC adaptor protein 2)
- THBS2 (thrombospondin 2)
- FOXC2 (forkhead box C2)
- CCL14 (C-C motif chemokine ligand 14)
- THY1 (Thy-1 cell surface antigen)
- FBN1 (fibrillin 1)
- CCM2L (CCM2 like scaffold protein)
- COX7A1 (cytochrome c oxidase subunit 7A1)
- KDR (kinase insert domain receptor)
- HSPB7 (heat shock protein family B (small) member 7)
- IGFBP5 (insulin like growth factor binding protein 5)
- POSTN (periostin)
- NPR1 (natriuretic peptide receptor 1)
- OLFML2B (olfactomedin like 2B)
- IGFBP7 (insulin like growth factor binding protein 7)
- SFRP1 (secreted frizzled related protein 1)
- ACKR1 (atypical chemokine receptor 1 (Duffy blood group))
- AQP1 (aquaporin 1 (Colton blood group))
- TEK (TEK receptor tyrosine kinase)
- PDGFRA (platelet derived growth factor receptor alpha)
- PCOLCE (procollagen C-endopeptidase enhancer)
- ERG (ETS transcription factor ERG)
- GJA1 (gap junction protein alpha 1)
- COL4A1 (collagen type IV alpha 1 chain)
- VWF (von Willebrand factor)
- CRYAB (crystallin alpha B)
- A2M (alpha-2-macroglobulin)
- TBX2 (T-box transcription factor 2)
- PDGFRB (platelet derived growth factor receptor beta)
- CCN1 (cellular communication network factor 1)
- NFATC4 (nuclear factor of activated T cells 4)
- CD34 (CD34 molecule)
- FRZB (frizzled related protein)
- ADGRA2 (adhesion G protein-coupled receptor A2)
- ISLR (immunoglobulin superfamily containing leucine rich repeat)
- BGN (biglycan)
- SLCO2A1 (solute carrier organic anion transporter family member 2A1)
